Organism: Rattus norvegicus
Source: Alliance of Genome Resources disease annotations
Evidence codes: IEA electronic annotation

Associated genes (1):
- Iqcb1 (IQ motif containing B1): implicated via orthology, IEA based on IQCB1 (Hsa)

Disease: Senior-Loken syndrome 5
A Senior-Loken syndrome that has material basis in homozygous or compound heterozygous mutation in the IQCB1 gene on chromosome 3q13.
Identifier: DOID:0061279
Synonyms: SLSN5
Parent terms: is a Senior-Loken syndrome
